Organism: Homo sapiens
Source: miEAA, GO Annotations indirect mature

microRNAs (176):
hsa-let-7a-5p, hsa-let-7c-5p, hsa-let-7f-2-3p, hsa-miR-1-3p, hsa-miR-106b-5p, hsa-miR-10a-5p, hsa-miR-1185-1-3p, hsa-miR-1185-2-3p, hsa-miR-1228-3p, hsa-miR-124-5p, hsa-miR-1244, hsa-miR-1250-3p, hsa-miR-1251-5p, hsa-miR-1285-3p, hsa-miR-1298-3p, hsa-miR-137-3p, hsa-miR-139-5p, hsa-miR-149-5p, hsa-miR-153-5p, hsa-miR-1827, hsa-miR-186-5p, hsa-miR-192-3p, hsa-miR-192-5p, hsa-miR-193b-3p, hsa-miR-197-3p,
hsa-miR-19a-3p, hsa-miR-19b-3p, hsa-miR-208a-3p, hsa-miR-208b-3p, hsa-miR-20a-5p, hsa-miR-215-5p, hsa-miR-216b-3p, hsa-miR-218-5p, hsa-miR-24-3p, hsa-miR-26a-1-3p, hsa-miR-26a-2-3p, hsa-miR-27a-5p, hsa-miR-301a-3p, hsa-miR-3065-5p, hsa-miR-30a-5p, hsa-miR-3148, hsa-miR-3152-3p, hsa-miR-3159, hsa-miR-3163, hsa-miR-3164, hsa-miR-3187-5p, hsa-miR-320a-3p, hsa-miR-331-3p, hsa-miR-335-5p, hsa-miR-345-3p,
hsa-miR-34a-5p, hsa-miR-3529-3p, hsa-miR-3606-5p, hsa-miR-3609, hsa-miR-3620-3p, hsa-miR-3658, hsa-miR-365a-3p, hsa-miR-365b-3p, hsa-miR-369-3p, hsa-miR-374a-5p, hsa-miR-374b-5p, hsa-miR-374c-5p, hsa-miR-376c-3p, hsa-miR-377-3p, hsa-miR-377-5p, hsa-miR-378g, hsa-miR-382-3p, hsa-miR-3929, hsa-miR-3942-3p, hsa-miR-409-5p, hsa-miR-410-3p, hsa-miR-421, hsa-miR-4255, hsa-miR-4272, hsa-miR-4282,
hsa-miR-4311, hsa-miR-4320, hsa-miR-4422, hsa-miR-4436b-3p, hsa-miR-4438, hsa-miR-4468, hsa-miR-4478, hsa-miR-4480, hsa-miR-4482-3p, hsa-miR-4486, hsa-miR-4496, hsa-miR-455-3p, hsa-miR-4632-5p, hsa-miR-4649-3p, hsa-miR-4700-3p, hsa-miR-4709-3p, hsa-miR-4709-5p, hsa-miR-4722-5p, hsa-miR-4725-5p, hsa-miR-4768-3p, hsa-miR-4776-3p, hsa-miR-4789-5p, hsa-miR-4793-3p, hsa-miR-4796-3p, hsa-miR-4799-5p,
hsa-miR-485-5p, hsa-miR-499a-5p, hsa-miR-5010-3p, hsa-miR-505-3p, hsa-miR-5089-5p, hsa-miR-513c-5p, hsa-miR-514b-5p, hsa-miR-517-5p, hsa-miR-5189-5p, hsa-miR-539-5p, hsa-miR-543, hsa-miR-548ah-5p, hsa-miR-548av-5p, hsa-miR-548c-3p, hsa-miR-548k, hsa-miR-548n, hsa-miR-551b-5p, hsa-miR-5582-3p, hsa-miR-5582-5p, hsa-miR-5591-3p, hsa-miR-5690, hsa-miR-5692b, hsa-miR-5692c, hsa-miR-5697, hsa-miR-576-3p,
hsa-miR-595, hsa-miR-600, hsa-miR-6081, hsa-miR-6086, hsa-miR-612, hsa-miR-615-3p, hsa-miR-617, hsa-miR-647, hsa-miR-6499-3p, hsa-miR-6505-3p, hsa-miR-6513-3p, hsa-miR-6516-5p, hsa-miR-655-3p, hsa-miR-660-5p, hsa-miR-665, hsa-miR-6731-3p, hsa-miR-6735-5p, hsa-miR-6746-5p, hsa-miR-6757-5p, hsa-miR-6771-5p, hsa-miR-6793-3p, hsa-miR-6802-3p, hsa-miR-6807-5p, hsa-miR-6808-5p, hsa-miR-6820-3p,
hsa-miR-6828-3p, hsa-miR-6835-3p, hsa-miR-6842-3p, hsa-miR-6860, hsa-miR-6865-3p, hsa-miR-6871-5p, hsa-miR-6879-3p, hsa-miR-6879-5p, hsa-miR-6884-5p, hsa-miR-6893-5p, hsa-miR-7151-3p, hsa-miR-7151-5p, hsa-miR-7159-5p, hsa-miR-7160-5p, hsa-miR-767-3p, hsa-miR-7843-5p, hsa-miR-7853-5p, hsa-miR-7977, hsa-miR-8054, hsa-miR-8485, hsa-miR-877-5p, hsa-miR-890, hsa-miR-921, hsa-miR-92a-3p, hsa-miR-92b-3p,
hsa-miR-940

microRNA set: organelle assembly (GO:0070925)
